Organism: Mus musculus
Source: miEAA, GO Annotations indirect mature

microRNAs (352):
mmu-miR-29b-3p, mmu-miR-3085-3p, mmu-miR-672-5p, mmu-miR-34b-5p, mmu-miR-30a-5p, mmu-miR-345-5p, mmu-miR-466p-3p, mmu-miR-34c-5p, mmu-miR-297c-5p, mmu-miR-335-5p, mmu-miR-103-3p, mmu-miR-17-5p, mmu-miR-3093-3p, mmu-miR-541-5p, mmu-miR-101b-3p, mmu-miR-3065-5p, mmu-miR-743b-3p, mmu-miR-27a-3p, mmu-miR-3473c, mmu-miR-501-5p, mmu-miR-23a-3p, mmu-miR-201-5p, mmu-miR-136-5p, mmu-miR-132-3p, mmu-miR-883b-5p,
mmu-miR-690, mmu-miR-208a-5p, mmu-miR-1894-3p, mmu-miR-216b-5p, mmu-miR-302b-3p, mmu-miR-125a-5p, mmu-miR-301b-3p, mmu-miR-466m-5p, mmu-miR-144-3p, mmu-miR-344-3p, mmu-miR-134-5p, mmu-miR-3473a, mmu-miR-99b-5p, mmu-miR-19a-3p, mmu-miR-764-3p, mmu-miR-1264-3p, mmu-miR-3966, mmu-miR-335-3p, mmu-miR-882, mmu-miR-452-5p, mmu-miR-717, mmu-miR-1199-5p, mmu-miR-1950, mmu-miR-3969, mmu-miR-532-5p,
mmu-miR-3087-3p, mmu-miR-145a-5p, mmu-miR-1197-3p, mmu-miR-212-3p, mmu-miR-1907, mmu-miR-547-3p, mmu-miR-211-5p, mmu-miR-3099-3p, mmu-miR-96-5p, mmu-miR-339-5p, mmu-miR-466f-3p, mmu-miR-466d-3p, mmu-miR-694, mmu-miR-342-3p, mmu-miR-370-3p, mmu-miR-155-5p, mmu-miR-138-5p, mmu-miR-126a-3p, mmu-miR-181a-5p, mmu-miR-669j, mmu-miR-362-3p, mmu-miR-467b-5p, mmu-miR-139-5p, mmu-miR-466n-5p, mmu-miR-224-5p,
mmu-miR-466b-3p, mmu-miR-467c-3p, mmu-miR-1928, mmu-let-7d-5p, mmu-miR-93-5p, mmu-miR-7217-5p, mmu-miR-1960, mmu-miR-466a-3p, mmu-let-7e-5p, mmu-miR-200c-3p, mmu-miR-3472, mmu-miR-377-3p, mmu-miR-152-3p, mmu-miR-302d-3p, mmu-miR-429-3p, mmu-miR-295-3p, mmu-miR-5135, mmu-let-7c-5p, mmu-miR-381-3p, mmu-miR-494-3p, mmu-miR-758-3p, mmu-miR-467g, mmu-miR-3071-5p, mmu-miR-568, mmu-miR-1b-3p,
mmu-miR-495-3p, mmu-miR-669i, mmu-miR-24-3p, mmu-miR-599, mmu-miR-291a-5p, mmu-miR-467f, mmu-miR-669m-5p, mmu-miR-5126, mmu-miR-653-5p, mmu-miR-125b-2-3p, mmu-miR-7a-1-3p, mmu-miR-3061-3p, mmu-miR-338-3p, mmu-miR-1843b-5p, mmu-miR-3572-3p, mmu-miR-7a-2-3p, mmu-miR-467e-5p, mmu-miR-7018-3p, mmu-miR-3072-3p, mmu-miR-3074-2-3p, mmu-miR-875-3p, mmu-miR-471-3p, mmu-miR-133a-3p, mmu-miR-1896, mmu-miR-105,
mmu-miR-1970, mmu-miR-344c-3p, mmu-miR-466e-3p, mmu-miR-297b-3p, mmu-miR-546, mmu-miR-202-5p, mmu-miR-5113, mmu-miR-294-3p, mmu-miR-669c-3p, mmu-miR-30e-5p, mmu-miR-669m-3p, mmu-miR-451a, mmu-miR-2183, mmu-miR-338-5p, mmu-miR-3964, mmu-miR-206-3p, mmu-miR-3082-5p, mmu-miR-199a-5p, mmu-miR-489-3p, mmu-miR-574-5p, mmu-miR-760-5p, mmu-miR-486a-5p, mmu-miR-340-5p, mmu-miR-466p-5p, mmu-let-7b-5p,
mmu-miR-92a-3p, mmu-miR-466e-5p, mmu-miR-466f-5p, mmu-miR-1192, mmu-miR-466d-5p, mmu-miR-697, mmu-miR-327, mmu-miR-3069-3p, mmu-miR-1187, mmu-miR-669e-3p, mmu-miR-15a-5p, mmu-miR-466k, mmu-miR-3470b, mmu-miR-142a-3p, mmu-miR-665-3p, mmu-miR-1894-5p, mmu-miR-743a-3p, mmu-miR-463-5p, mmu-let-7i-5p, mmu-miR-5101, mmu-miR-3095-3p, mmu-miR-1897-5p, mmu-miR-344f-5p, mmu-miR-22-3p, mmu-miR-5114,
mmu-miR-20b-5p, mmu-miR-3473d, mmu-miR-3108-5p, mmu-miR-710, mmu-miR-449a-5p, mmu-let-7a-5p, mmu-miR-200b-3p, mmu-miR-182-5p, mmu-miR-98-5p, mmu-miR-497a-5p, mmu-miR-466i-3p, mmu-miR-3475-3p, mmu-miR-221-3p, mmu-miR-203-3p, mmu-miR-455-3p, mmu-miR-145b, mmu-miR-369-3p, mmu-miR-466m-3p, mmu-miR-3064-5p, mmu-miR-378b, mmu-miR-7023-3p, mmu-miR-202-3p, mmu-miR-382-5p, mmu-miR-3097-3p, mmu-miR-5133,
mmu-miR-153-3p, mmu-miR-706, mmu-miR-7013-3p, mmu-miR-15b-5p, mmu-miR-1943-5p, mmu-miR-34a-5p, mmu-miR-1912-3p, mmu-miR-124-3p, mmu-miR-376c-3p, mmu-miR-2861, mmu-miR-466i-5p, mmu-miR-881-3p, mmu-miR-290a-5p, mmu-miR-129-5p, mmu-miR-539-3p, mmu-miR-3470a, mmu-miR-511-3p, mmu-miR-667-3p, mmu-miR-1948-3p, mmu-miR-466l-5p, mmu-miR-742-3p, mmu-miR-122-5p, mmu-miR-329-3p, mmu-miR-204-5p, mmu-miR-302a-3p,
mmu-miR-1906, mmu-miR-129-1-3p, mmu-miR-674-5p, mmu-miR-449b, mmu-miR-3471, mmu-miR-466a-5p, mmu-miR-410-3p, mmu-miR-3064-3p, mmu-miR-323-3p, mmu-miR-107-3p, mmu-miR-709, mmu-miR-339-3p, mmu-miR-126a-5p, mmu-miR-146a-5p, mmu-miR-16-5p, mmu-miR-467h, mmu-miR-448-3p, mmu-miR-3089-5p, mmu-miR-26a-5p, mmu-miR-146b-5p, mmu-miR-1b-5p, mmu-miR-466j, mmu-miR-804, mmu-miR-5127, mmu-miR-188-5p,
mmu-miR-448-5p, mmu-miR-363-5p, mmu-miR-466h-5p, mmu-miR-10b-5p, mmu-miR-20a-5p, mmu-miR-1843a-5p, mmu-miR-876-5p, mmu-miR-148b-3p, mmu-miR-149-5p, mmu-miR-30c-5p, mmu-miR-1195, mmu-miR-759, mmu-miR-344d-3p, mmu-miR-7b-5p, mmu-miR-669f-3p, mmu-miR-1961, mmu-miR-3068-5p, mmu-miR-3082-3p, mmu-miR-466q, mmu-miR-3095-5p, mmu-miR-195a-5p, mmu-miR-297b-5p, mmu-miR-384-3p, mmu-miR-324-3p, mmu-miR-217-5p,
mmu-miR-1942, mmu-miR-7068-3p, mmu-miR-873a-5p, mmu-miR-362-5p, mmu-miR-467e-3p, mmu-miR-1a-3p, mmu-miR-374b-5p, mmu-miR-291a-3p, mmu-miR-486b-5p, mmu-miR-511-5p, mmu-miR-1936, mmu-let-7f-5p, mmu-miR-222-3p, mmu-miR-9-5p, mmu-miR-467d-3p, mmu-miR-3971, mmu-miR-741-3p, mmu-miR-291b-5p, mmu-miR-292a-5p, mmu-miR-5110, mmu-miR-297c-3p, mmu-miR-687, mmu-miR-1198-5p, mmu-miR-466l-3p, mmu-miR-17-3p,
mmu-miR-129-2-3p, mmu-miR-466c-3p, mmu-miR-210-3p, mmu-miR-466n-3p, mmu-miR-452-3p, mmu-miR-3110-5p, mmu-miR-200a-3p, mmu-miR-3106-5p, mmu-miR-344e-3p, mmu-miR-320-3p, mmu-miR-425-5p, mmu-miR-322-5p, mmu-miR-1929-5p, mmu-miR-1191a, mmu-miR-96-3p, mmu-miR-677-5p, mmu-miR-101a-3p, mmu-miR-190a-5p, mmu-miR-503-5p, mmu-miR-681, mmu-miR-3060-3p, mmu-miR-3077-3p, mmu-miR-1981-5p, mmu-let-7g-5p, mmu-miR-124-5p,
mmu-miR-21a-3p, mmu-miR-19b-3p, mmu-miR-467b-3p, mmu-miR-539-5p, mmu-miR-150-5p, mmu-miR-148a-3p, mmu-miR-31-5p, mmu-miR-488-3p, mmu-miR-1941-3p, mmu-miR-297a-5p, mmu-miR-181b-5p, mmu-miR-877-5p, mmu-miR-590-3p, mmu-miR-298-5p, mmu-miR-1892, mmu-miR-3059-5p, mmu-miR-409-3p, mmu-miR-185-5p, mmu-miR-106a-5p, mmu-miR-666-3p, mmu-miR-5125, mmu-miR-1971, mmu-miR-10a-5p, mmu-miR-27a-5p, mmu-miR-466o-3p,
mmu-miR-449c-5p, mmu-miR-223-3p

microRNA set: protein domain specific binding (GO:0019904)
